Organism: Schizosaccharomyces pombe
Source: PomBase single-locus phenotype annotations

Genes whose perturbation gives this phenotype (1):
- pub1 (HECT-type ubiquitin-protein ligase E3 Pub1): pub1delta (deletion, microscopy) PMID:23813957

Phenotype: FYPO:0010007
Identifier: FYPO:0010007
